regulation of stress fiber assembly
Xenopus tropicalis, Gene Ontology annotations

Any process that modulates the frequency, rate or extent of the assembly of a stress fiber, a bundle of microfilaments and other proteins found in fibroblasts.

Identifier: GO:0051492
Synonyms: regulation of stress fibre formation
Parent terms: is a regulation of actin filament bundle assembly; is a regulation of actomyosin structure organization
Regulates: regulates stress fiber assembly
Child terms with annotated genes: positive regulation of stress fiber assembly (9); negative regulation of stress fiber assembly (3)
Aspect: biological process
Evidence codes: IBA biological aspect of ancestor

Genes annotated directly (1):
- asap3 (ArfGAP with SH3 domain, ankyrin repeat and PH domain 3): involved in, IBA

Further genes annotated to more specific terms (12):
arhgef10, fhod3, arhgef10l, ppm1e, LOC101730247, rhpn2, fhod1, arhgap28, ppm1f, rhpn1, limch1, limk1
